enteric nervous system development
Homo sapiens, Harmonizome dataset GO Biological Process Annotations 2025

The process whose specific outcome is the progression of the enteric nervous system over time, from its formation to the mature structure. The enteric nervous system is composed of two ganglionated neural plexuses in the gut wall which form one of the three major divisions of the autonomic nervous system. The enteric nervous system innervates the gastrointestinal tract, the pancreas, and the gall bladder. It contains sensory neurons, interneurons, and motor neurons. Thus the circuitry can autonomously sense the tension and the chemical environment in the gut and regulate blood vessel tone, motility, secretions, and fluid transport. The system is itself governed by the central nervous system and receives both parasympathetic and sympathetic innervation. (Gene Ontology, GO_0048484)

Link: http://amigo.geneontology.org/amigo/term/GO:0048484
Set type: biological process
Association: gene-biological process associations from curated gene annotations
Measurement: association by literature curation

Genes (7):
EDNRB, GDNF, KIF26A, PHACTR4, PHOX2B, SOX10, SOX8
